Gene set: SPF1
Species: Saccharomyces cerevisiae
Database: Enrichr library PPI Hub Proteins
Set type: proteins that physically interact with the named protein or belong to its complex
Resource: http://amp.pharm.mssm.edu/X2K

Genes (155):
AGP1, AKR1, ALG11, ALG5, ALG6, ATG27, BAP2, CAN1, CAX4, CBR1, CCW12, CHO1, CHO2, CHS7, COS1, COS2, COS4, COS8, CPT1, CSG2, CTR2, DAL5, DFG5, DIP5, ECM10,
EHT1, ELO1, EMC2, EMC3, EMC5, EMP47, EMP70, ENO2, EPT1, ERG11, ERG24, ERG25, ERG26, ERG27, ERG28, ERG3, ERG4, ERG5, ERP1, ERP2, ERP3, ERP4, ERP5, ERP6, ERV25,
ERV29, ERV41, ESBP6, FAA3, FCY2, FEN1, FET3, FUI1, GAA1, GAP1, GAS1, GNP1, GOT1, GPI17, GPI8, GPT2, GRX2, GSF2, GTT1, GUP1, HIP1, HNM1, HXT1, HXT3, HXT5,
HXT7, ICE2, ILM1, IST2, ITR1, LAC1, LEM3, MCD4, MIA40, MSC7, NMA1, NST1, OLE1, ORM1, ORM2, OSH7, OST1, OST6, PDR12, PDR5, PFD1, PGK1, PHO84, PHO86, PHS1,
PIS1, PKR1, PMP2, PMP3, PMR1, PMT7, POM33, PUT4, QDR2, RTN1, SAC1, SAM3, SCS7, SDS23, SEC61, SEC62, SEC63, SEY1, SHR3, SLC1, SMF3, SNA3, SND3, SNL1, SNQ2,
SOP4, SPC1, SPC2, SPF1, SSA1, SSA2, SSB1, SSE1, SSH1, STE24, SUR1, SUR2, SWP1, TNA1, TPO1, TPO2, TPO3, TPO4, TVP15, UIP4, VHS3, VMA21, VMA6, VRG4, WBP1,
YDC1, YET1, YOP1, YPC1, YVH1
